Gene set: Lymphoproliferative syndrome X-linked 1
Species: Homo sapiens
Database: Enrichr library Rare Diseases GeneRIF ARCHS4 Predictions
Set type: genes associated with a disease
Resource: https://www.ncbi.nlm.nih.gov/gene/about-generif

Genes (200):
ZDHHC18, PARVG, JAML, ARHGAP25, ARHGDIB, GNAI2, LILRA1, HLA-A, TAP1, JAK3, CSK, PTPRC, C5AR1, LIMD2, TMC8, RNF149, NCKAP1L, SIGLEC14, NADK, FERMT3, RPS6KA1, ARHGEF1, LAPTM5, FGD3, SHKBP1,
PLCB2, ELF4, CLEC7A, SIRPB2, VSIR, RIPOR2, WIPF1, FYB1, CD53, MX2, GIMAP5, HRH2, P2RY8, HLA-B, ADCY7, EVI2B, ADAM8, CSF2RB, TNFRSF1B, TRAF3IP3, GRK2, SPI1, ITGAL, ADGRE5, RASSF5,
CD4, CASP4, TMEM71, TMC6, CYBB, CORO1A, SIPA1, ACAP1, PTK2B, RASGRP4, BTN3A3, R3HDM4, THEMIS2, TBXAS1, NCF4, ABTB1, STXBP2, STAT6, LILRB2, IKZF1, ARHGAP30, APOBR, HLA-C, FMNL1, NCF2,
RASGRP2, ARAP1, FPR1, CD37, IL16, CFP, IL6R, TCIRG1, PTPN6, RASSF2, ITGAM, HCK, C11orf21, ALOX5, MYO9B, NCF1B, MYO1G, TLR2, STK10, VAV1, ARHGAP45, GMIP, INPP5D, APBB1IP, LILRA6,
PIK3CD, LITAF, PSD4, ADGRE2, CTSS, GPSM3, LCP2, CDC42SE1, DOK2, ADA2, HLA-E, ARHGAP4, ITGAX, DEF6, GIMAP1-GIMAP5, CCR1, DPEP2, MPEG1, PILRA, CD300LB, IL10RA, ICAM3, NCF1C, SMAP2, PRKCD,
RHOG, LRRC25, MYO1F, SASH3, RUNX3, ARHGAP27, PRKCH, EFHD2, TAGAP, PPP1R18, ATG16L2, TGFB1, B2M, NCF1, SIGLEC9, FGR, TNFRSF14, CD3E, NBEAL2, PSTPIP1, SIRPB1, HK3, PLEKHO2, STX11, LCP1,
TLR8, LILRA2, RAC2, AKNA, SUN2, AOAH, ARHGAP9, PPM1M, SAMHD1, VASP, MOB3A, NLRC5, LYN, DOCK8, DOCK2, LILRB3, GBP2, CORO7, CYTH4, HCLS1, GIMAP4, SELPLG, RIN3, RGS14, TRIM22,
BTN3A1, RNF166, NFAM1, LGALS9, WAS, MYD88, LSP1, IL17RA, SELL, DOK3, TBC1D10C, GRK6, ARRB2, CYTH1, GIMAP1, RASAL3, IRF1, SH3BP1, PTAFR, DENND1C, COTL1, OSCAR, CD48, PIK3R5, CCDC88B
